Organism: Homo sapiens
Source: Harmonizome
Proteins participating in complexes by manual literature curation

KIF5A, KIF5B, KLC1 (KLC1-nKHC-uKHC kinesin complex)
ERBB2, SHC1 (ERBB2-MEMO-SHC complex)
GRB2, PTPN11 (Grb2-Shp2 complex, FGF stimulated)
MAP3K7, TRAF6 (TRAF6-TAK1 complex)
ITGAV, ITGB1 (ITGAV-ITGB1 complex)
E2F1, SP1 (SP1-E2F1 complex)
CCNA2, E2F1, RBL1 (E2F1-p107-cyclinA complex)
AKT1, TCL1A (TCL1(trimer)-AKT1 complex)
CCND3, CDK6 (CCND3-CDK6 complex)
CSNK2A1, CSNK2A2, CSNK2B, KSR1 (Ksr1-CK2 complex)
CBL, SH3KBP1 (CIN85-c-CBL complex)
SKI, SMAD4 (SMAD4-SKI complex)
IL4, IL4R (IL4-IL4R complex)
CHTF18, CHTF8, DSCC1 (CTF18-CTF8-DCC1 complex)
AXIN1, DIXDC1, MAP3K4 (AXIN-MEKK4-CCD1 complex)
IL12A, IL12B (IL12A-IL12B complex)
BARD1, BRCA1, RBBP8, UIMC1 (BRCA1 C complex; A protein complex that contains the BRCA1-BARD1 heterodimer, CtIP and Mre11/Rad50/NBS1 (M/R/N) complex, and binds to DNA at DNA damage sites. BRCA1-C binding ta damaged DNA is required for DNA damage-induced Chk1 phosphorylation and the G2/M transition checkpoint. (Gene Ontology, GO_0070533))
CSK (c-Src-Muc1 complex)
BACH1, BARD1, BRCA1 (BRCA1 B complex; A protein complex that contains the BRCA1-BARD1 heterodimer, BACH1 and TopBP1, and binds to DNA during S phase at DNA damage sites. (Gene Ontology, GO_0070532))
AMFR, DERL1, VCP (gp78-p97/VCP-DERL1 complex)
BARD1, BRCA1, UBE2D3 (BRCA1-BARD1-UbcH5c complex)
TSG101, VPS28, VPS37C (ESCRT-I complex; An endosomal sorting complex required for transport. It consists of the class E vacuolar protein sorting (Vps) proteins and interacts with ubiquitinated cargoes. (Gene Ontology, GO_0000813))
ETS1, ETS2 (ETS2-ETS1 complex)
RAN, SNUPN, XPO1 (Snurportin-CRM1-RanGTP complex)
SNAP23, STX6 (SNARE complex (STX6, SNAP23))
PPP2CA, PPP2R1A, PPP2R3A (PPP2CA-PPP2R1A-PPP2R3A complex)
COL6A3, ITGA2, ITGB1 (ITGA2-ITGB1-COL6A3 complex; A protein complex that consists of an alpha2-beta1 integrin complex bound to a type VI collagen triple helix containing an alpha3(VI) chain. (Gene Ontology, GO_0070466))
CDC73, CTR9, LEO1, PAF1, SKIC8 (Paf complex)
RETN (Retn homotrimer complex)
APC, DLG4 (APC-DLG4 complex)

Collection: CORUM Protein Complexes
